normal negative regulation of mitotic DNA replication initiation
Schizosaccharomyces pombe, PomBase single-locus phenotype annotations

A regulation phenotype observed in the vegetative growth phase of the life cycle in which negative regulation of the initiation of mitotic DNA replication is normal (i.e. indistinguishable from wild type).

Identifier: FYPO:0001428
Synonyms: normal negative regulation of DNA replication initiation during vegetative growth; normal negative regulation of initiation of DNA replication initiation
Parent terms: is a normal cellular process during vegetative growth

Genes whose perturbation gives this phenotype (1):
- cdt1 (DNA replication licensing factor Cdt1): cdt1+ (wild_type, Overexpression, Flow cytometry data) PMID:11532929
